# L-homoserine biosynthetic process

Organism: Aspergillus nidulans FGSC A4
Source: Gene Ontology annotations
Aspect: biological process
Evidence codes: IBA biological aspect of ancestor; IEA electronic annotation

The chemical reactions and pathways resulting in the formation of homoserine, alpha-amino-gamma-hydroxybutyric acid.

Genes annotated directly (3):
- ANIA_08859 (aspartate kinase): involved in, IBA; IEA
- ANIA_04793 (aspartate-semialdehyde dehydrogenase): involved in, IBA; IEA
- AN2882: involved in, IBA; IEA

Identifier: GO:0009090
Synonyms: homoserine anabolism; homoserine biosynthesis; homoserine formation; homoserine synthesis
Parent terms: is a amino acid biosynthetic process; is a L-homoserine metabolic process; is a non-proteinogenic amino acid biosynthetic process
